Gene set: PMC8322331-41598 2021 94805 MOESM3 ESM.xlsx-a UP Transcr -UP STAT3-H3K4me3-genes Reported By Hardee Et Al
Species: Homo sapiens
Database: Enrichr library Rummagene signatures
Study: PMC8322331
Set type: gene sets mined from supplementary tables of open-access papers
Resource: https://rummagene.com/

Labelled up (15):
PRDM1, CXCR5, APOL2, IL2RB, IL12A, APOL1, SOCS3, BATF, STAT3, IL10RA, BCL2A1, NFKBIZ, IL10, PIM2, IL6
